# increased metastatic potential

Organism: Mus musculus (genes given as human orthologs)
Source: Harmonizome dataset MPO Gene-Phenotype Associations
Set type: phenotype
Association: gene-phenotype associations from phenotyping studies of knockout mice
Measurement: association by various assays depending on phenotype

greater likelihood of a tumor cell spreading from the site of the initial tumor formation and forming a secondary tumor at another site not directly connected with it (Mammalian Phenotype Ontology, MP_0001272)

Genes (28):
APC, ATF2, BRAF, CD226, CDKN1A, CDKN2A, CST3, E2F1, EPHA2, FASLG, HIC1, HMGN1, HTATIP2, IFNG, IFNGR1, IL5, IL5RA, ITGAL, LEP, LEPR, MSMB, RB1, RNF19B, SMAD3, TNFRSF10A,
TOM1L2, TP53, TPX2

Link: http://www.informatics.jax.org/searches/Phat.cgi?id=MP:0001272
